Phenotype: increased lipocalin 2 level
Species: Mus musculus
Database: Mouse Genome Informatics, Mammalian Phenotype annotations of single-gene genotypes
Description: increase in the amount of lipocalin 2, a protein that plays a role in innate immunity by limiting bacterial growth as a result of sequestering iron-containing siderophores
Identifier: MP:0031339
Synonyms: elevated LCN2 level; elevated lipocalin 2 level; increased LCN2 level; increased neutrophil gelatinase-associated lipocalin level; increased NGAL level
Parent terms: is a increased protein level; is a abnormal lipocalin 2 level
Child terms with annotated genes: increased urine lipocalin 2 level (1); increased circulating lipocalin 2 level (1)

Genes whose perturbation gives this phenotype (1):
- Mmut (methylmalonyl-Coenzyme A mutase): Mmut<tm1Pai>/Mmut<tm1.1Mrb> PMID:27519416

Further genes annotated to more specific terms (2):
- Clmp (CXADR-like membrane protein)
- Tlr5 (toll-like receptor 5)
